DGIdb Drug Targets 2026
Organism: Homo sapiens
Source: Harmonizome
Sets of proteins targeted by drugs by data aggregation

TOCAINIDE: COP1, SCN5A
TENOFOVIR DISOPROXIL FUMARATE: CYP27B1, CYP24A1, SLC28A2
NITISINONE: HPD
CARBOXYLATED GLUCOSAMINE: MMP9
THEAFLAVIN: TAS2R39, SLC2A4, PIK3CG, PIK3CA
QU-SPX: GALR2
METHYL AMINOLEVULINATE: FECH
XEN-2174: SLC6A2
DITHIIPIN-1,1,4,4-TETROXIDE ANALOGUE 7: GALR1, GALR2
METHADYL ACETATE: OPN4, OPRM1
PF-232798: CCR5
EXAMPLE 203 [WO2017058503A1]: SUV39H2
AZD-6918: NTRK3, NTRK2, NTRK1
TRIFLUSAL: HSD17B10
ISAVUCONAZONIUM SULFATE: CYP51A1
URIDINE 5'-TRIPHOSPHATE: P2RY4, P2RY11, P2RY6, P2RY2
GEMCITABINE ELAIDATE: RRM2
ATHX-105: HTR2C
COMPOUND 5G [PMID: 36385925]: CDK1, CDK2
ANTI-EGFR MONOCLONAL ANTIBODY GT-MAB 5.2-GEX: EGFR
SCH 900271: HCAR2
SGC0946: DOT1L, KMT2A
COMPOUND 11 [PMID: 20638279]: GRM4
ANTI-CA6-DM4 IMMUNOCONJUGATE SAR566658: CA6
ASP-8374: TIGIT
S-222611: ERBB2, EGFR
SAPROPTERIN DIHYDROCHLORIDE: PAH
SX-682: CXCR1, CXCR2
COMPOUND 8 [PMID: 22533316]: LSS
TH0318: GLP1R
